Anaplastic astrocytoma
Homo sapiens, Enrichr library Rare Diseases GeneRIF Gene Lists

Set type: genes associated with a disease
Resource: https://www.ncbi.nlm.nih.gov/gene/about-generif

Genes (126):
MKI67 MIR7-1 EZH2 MGMT S100A4 IL6 CTNNB1 RELA MIR128-1 AKT1 BECN1 SP1 MIR106A HIF1A BRAF MTOR MLH1 CD44 PDGFRB NOTCH1 CCN1 CDKN2A PROM1 GLI1 CEBPB
MAPK3 YAP1 VEGFA MMP2 MIR137 LRIG1 MIR221 STAT3 PIK3CA PKM CD274 AURKA CCL2 MIR26A1 MIR101-1 WNT5A IGFBP2 TERT MSH2 WWTR1 MIR181C CSNK2A1 MIR31 HOTAIR PTK2
SPP1 POU5F1 CXCL8 CXCL12 BCL2L11 BCL2L2 MIR146A ZEB1 TSPO NFKB1 MAPK8 ABCG2 HGF BIRC5 RHOA KDR CCND1 REST BMI1 RTEL1 MIR338 DNMT1 CDKN1B FOXO3 IL13RA2
FOXO1 MIR124-1 PDCD1 MSI1 TNC BCL2L1 PDGFRA MIR21 IDH1 MAPK1 E2F1 RAC1 MIR203A EPAS1 FOXM1 RB1 MET ATRX GJA1 MMP14 GSK3B ANGPT2 BCL2 MTDH EGFR
GFAP CXCR4 TP53 NES WWOX OLIG2 PDCD4 CSPG4 IL1B KIAA1549 NFE2L2 IDH2 AKT3 CHI3L1 PTEN MIR10B TGFB1 H3-3A MYC MIR148A EGF FGFR1 JAK2 SOX2 HSPB1
TNFSF10
